Disease: hypomyelinating leukodystrophy 8
Species: Drosophila melanogaster
Database: Alliance of Genome Resources disease annotations
Description: A hypomyelinating leukodystrophy characterized by autosomal recessive inheritance of early childhood onset of cerebellar ataxia, mild intellectual disabilities associated with diffuse hypomyelination and variable development of oligodontia and/or hypogonadotropic hypogonadism that has material basis in compound heterozygous mutation in the POLR3B gene on chromosome 12q23.
Identifier: DOID:0060797
Synonyms: 4H leukodystrophy 2; cerebellar hypoplasia with endosteal sclerosis; endosteal sclerosis-cerebellar hypoplasia syndrome; HLD8; hypomyelinating leukodystrophy 8 with or without oligodontia and-or hypogonadotropic hypogonadism
Parent terms: is a autosomal recessive disease; is a cerebellar ataxia; is a hypomyelinating leukodystrophy; is a osteosclerosis; is a Neurodevelopmental Disorders
Evidence codes: IEA electronic annotation

Associated genes (1):
- Polr3B (RNA polymerase III subunit B): implicated via orthology, IEA based on POLR3B (Hsa)
